Gene list: protein localization to nuclear envelope (GO:0090435)
Species: Drosophila melanogaster
Database: FlyEnrichr library GO Biological Process GeneRIF
Set type: genes linked to the term through PubMed papers that mention both

Genes (19):
- 34884
- aPKC (atypical protein kinase C)
- ari-1 (ariadne 1)
- asun (asunder)
- aurA (aurora A)
- Cul3 (Cullin 3)
- gcl (germ cell-less)
- Hel25E (Helicase at 25E)
- kuk (kugelkern)
- Lam (Lamin)
- LamC (Lamin C)
- mira (miranda)
- Mgtor (Megator)
- Ote (Otefin)
- park (parkin)
- polo (polo)
- Rad9 (Rad9)
- sbr (small bristles)
- tor (torso)
